# ORGANELLE INNER MEMBRANE

Organism: Homo sapiens
Source: Enrichr library COMPARTMENTS Curated 2025
Set type: proteins located in a subcellular compartment
Resource: https://compartments.jensenlab.org/Search

Genes (449):
ABCB7, ABCB8, ACAD11, ACAD9, ADCK1, AFG3L2, AGK, AIFM1, AIFM3, ALAS2, ALDH18A1, APOO, APOOL, APP, AQP8, ARL6IP6, ATAD3A, ATP11B, ATP1B4, ATP5F1A, ATP5F1B, ATP5F1C, ATP5F1D, ATP5F1E, ATP5MC1,
ATP5MC2, ATP5MC3, ATP5ME, ATP5MF, ATP5MG, ATP5MGL, ATP5MJ, ATP5MK, ATP5PB, ATP5PD, ATP5PF, ATP5PO, ATPAF1, ATPAF2, ATPSCKMT, AURKAIP1, BCS1L, BDH1, BOK, CABS1, CBX3, CCDC51, CCNI, CDS2, CHCHD1,
CHCHD10, CHCHD3, CHCHD6, CHDH, CIBAR1, CKMT1A, CKMT1B, CKMT2, CLPX, CLU, COA1, COA3, COA5, COA8, COQ10A, COQ10B, COQ2, COQ3, COQ4, COQ5, COQ6, COQ7, COQ9, COX10, COX11,
COX14, COX15, COX16, COX18, COX20, COX4I1, COX4I2, COX5A, COX5B, COX6A1, COX6A2, COX6B1, COX6B2, COX6C, COX7A1, COX7A2, COX7A2L, COX7B, COX7C, COX8A, COX8C, COXFA4, CPT2, CRLS1, CYCS,
CYP11A1, CYP11B1, CYP11B2, CYP1A1, CYP24A1, CYP2E1, DELE1, DHFR2, DHODH, DLGAP3, DMAC1, DMAC2L, DNAJC11, DNAJC15, DNAJC19, DNAJC30, DPY19L2, ECSIT, EFHD1, EMD, ENDOG, ERAL1, ETFDH, EXOG, FAM209A,
FAM209B, FECH, FLVCR1, FOXRED1, GADD45GIP1, GATM, GCAT, GHITM, GHRHR, GPD2, GRPEL1, GRPEL2, HADHA, HADHB, HCCS, HIGD1A, HSD3B1, HSD3B2, HSPA9, HSPD1, IFI27, IFI6, IMMP1L, IMMP2L, IMMT,
KCNK9, KGD4, L2HGDH, LBR, LDHD, LEMD2, LEMD3, LETM1, LGALS3, LRPPRC, LRRK2, MAIP1, MAJIN, MATR3, MCU, MCUB, MCUR1, MED12, MGARP, MICOS10, MICOS13, MICU1, MICU2, MICU3, MPC1,
MPC1L, MPC2, MPV17, MPV17L2, MRPL1, MRPL10, MRPL11, MRPL12, MRPL13, MRPL14, MRPL15, MRPL16, MRPL17, MRPL18, MRPL19, MRPL20, MRPL21, MRPL23, MRPL24, MRPL3, MRPL30, MRPL32, MRPL33, MRPL34, MRPL35,
MRPL36, MRPL37, MRPL38, MRPL39, MRPL4, MRPL40, MRPL41, MRPL42, MRPL43, MRPL44, MRPL45, MRPL46, MRPL47, MRPL48, MRPL49, MRPL50, MRPL51, MRPL52, MRPL53, MRPL54, MRPL55, MRPL57, MRPL58, MRPL9, MRPS10,
MRPS11, MRPS14, MRPS15, MRPS16, MRPS17, MRPS18A, MRPS18B, MRPS18C, MRPS2, MRPS21, MRPS22, MRPS23, MRPS24, MRPS25, MRPS26, MRPS27, MRPS30, MRPS31, MRPS33, MRPS34, MRPS35, MRPS5, MRPS6, MRPS7, MRPS9,
MRS2, MTFP1, MTG1, MTG2, MTLN, MTX1, MTX2, MTX3, MYOC, NDUFA1, NDUFA10, NDUFA11, NDUFA12, NDUFA13, NDUFA2, NDUFA3, NDUFA5, NDUFA6, NDUFA7, NDUFA8, NDUFA9, NDUFAB1, NDUFAF1, NDUFAF2, NDUFAF3,
NDUFAF4, NDUFAF5, NDUFAF6, NDUFB1, NDUFB10, NDUFB11, NDUFB2, NDUFB3, NDUFB4, NDUFB5, NDUFB6, NDUFB7, NDUFB8, NDUFB9, NDUFC1, NDUFC2, NDUFS1, NDUFS2, NDUFS3, NDUFS4, NDUFS5, NDUFS6, NDUFS7, NDUFS8, NDUFV1,
NDUFV2, NDUFV3, NEU4, NME4, NME6, NNT, OMA1, OXA1L, PAM16, PARL, PDE2A, PDSS1, PDSS2, PET100, PGAM5, PHB1, PHB2, PINK1, PLA2G4A, PLA2G4B, PLSCR3, PMPCA, PPOX, PRODH, PRODH2,
PSEN2, PTCD3, PTGS2, RCC1L, RDH13, ROMO1, RPS3, RSAD2, SAMM50, SCO1, SCO2, SDHA, SDHB, SDHC, SDHD, SFXN1, SFXN2, SFXN3, SFXN4, SFXN5, SHMT2, SIRT1, SLC22A14, SLC25A1, SLC25A10,
SLC25A11, SLC25A12, SLC25A13, SLC25A14, SLC25A15, SLC25A16, SLC25A18, SLC25A19, SLC25A2, SLC25A20, SLC25A21, SLC25A22, SLC25A26, SLC25A27, SLC25A29, SLC25A3, SLC25A32, SLC25A38, SLC25A39, SLC25A4, SLC25A42, SLC25A47, SLC25A5, SLC25A51, SLC25A6,
SLC30A2, SLC35A4, SLC41A3, SLC75A1, SLC8B1, SLC9B2, SMAD1, SMAD3, SMDT1, SMIM20, SPG7, SQOR, SRC, STMP1, STOML2, SUN5, SURF1, TAMM41, TERB1, TERB2, TIMM10, TIMM10B, TIMM13, TIMM17A, TIMM17B,
TIMM21, TIMM22, TIMM23, TIMM23B, TIMM29, TIMM44, TIMM50, TIMM9, TIMMDC1, TM7SF2, TMEM11, TMEM120B, TMEM126A, TMEM126B, TMEM160, TMEM177, TMEM186, TMEM201, TMEM223, TMEM242, TMEM43, TMEM65, TMEM70, TMPO, TMX4,
TOMM40, TPGS1, TRAP1, TRMT10B, TTC19, TYMS, UCP1, UCP2, UCP3, UNC50, UQCC1, UQCC2, UQCC3, UQCC5, UQCR10, UQCR11, UQCRB, UQCRC1, UQCRC2, UQCRFS1, UQCRH, UQCRQ, WWTR1, YME1L1
